# schizoaffective disorder

Organism: Homo sapiens
Source: Harmonizome dataset GWASdb SNP-Disease Associations
Set type: disease
Association: gene-disease associations by manual GWAS curation
Measurement: genetic association by data aggregation from genome-wide association and other genetic association studies

A psychotic disorder that is characterized by recurring episodes of mood fluctuations and a loss of contact with reality. (Human Disease Ontology, DOID_5418)

Genes (86):
MAD1L1 SDCCAG8 TSNARE1 MRM2 BTN3A2 LOC285819 BTN2A1 ITIH1 CSMD1 ADAMTS16 B3GALT5 TRAIP GABRB1 ST3GAL1 RBFOX1 ZZEF1 PRSS35 SNAP91 LPP FBLN2 SH3PXD2A PTPRD CCSER1 WRN CUL5
WHRN PTPRG ZCCHC2 MAMDC2 PHACTR2 TMEFF2 EHD2 TBXAS1 HMCN1 ZNF365 BSN VEPH1 PRPF40A SSTR2 CDH13 PNPLA1 ZNF385D PLPP1 CMTM8 GABRA5 TSHZ3 THSD4 LATS2 FBXO38 TRDMT1
DOCK2 FMNL2 FGGY CLASP1 LHFPL5 HERC4 MTREX ME1 TTC29 SEZ6L GRM7 LAMP3 ARHGAP12 DAAM1 SRPK1 OTX2-AS1 FRMD6 DAG1 GRIN2A CDK10 GABRB3 ETNK2 ADCY2 ADGRL3 LSMEM1
TRAPPC10 TFEB RNF123 KYNU PALS2 CHN2 MAN2A1 ALOX12B TCTA DOCK10 DHX29

Link: http://jjwanglab.org/gwasdb/gwasdb2/gwasdb2/go_trait/DOID:5418
